Gene set: GOMF_ATP_DEPENDENT_PROTEIN_FOLDING_CHAPERONE
Species: Mus musculus
Database: MSigDB 2026.2.Mm, GO molecular function
Description: ATP-dependent protein folding chaperone
Exact source: GO:0140662

Members (19):
Lonp1, Cct2, Cct8l1, Cct6a, Cct7, Tcp1, Dnaja3, Hsp90aa1, Cct5, Hspd1, Cct3, Cct8, Tor1a, Hsp90b1, Cct4, Clpx, Hsp90ab1, Trap1, Cct6b
